Organism: Drosophila melanogaster
Source: Gene Ontology annotations
Aspect: biological process
Evidence codes: IBA biological aspect of ancestor; IDA direct assay

Genes annotated directly (2):
- Dpp10 (Dipeptidyl peptidase 10): involved in, IDA PMID:27198182
- Hk (Hyperkinetic): involved in, IBA

Further genes annotated to more specific terms (1):
- Wnk (Wnk kinase)

GO term: regulation of potassium ion transmembrane transport
Any process that modulates the frequency, rate or extent of potassium ion transmembrane transport.
Identifier: GO:1901379
Synonyms: regulation of potassium ion membrane transport
Parent terms: is a regulation of potassium ion transport; is a regulation of monoatomic cation transmembrane transport
Regulates: regulates potassium ion transmembrane transport
Child terms with annotated genes: positive regulation of potassium ion transmembrane transport (1); regulation of potassium ion import (1)
